# Neoplasm of the thymus

Organism: Homo sapiens
Source: Human Phenotype Ontology gene annotations

A tumor (abnormal growth of tissue) of the thymus.

Genes with this phenotype in their diseases (1):
- AKT1 (AKT serine/threonine kinase 1): Proteus syndrome (ORPHA:744, occasional)

Further genes annotated to more specific terms (3):
CDKN1B, CDKN2B, MEN1

Identifier: HP:0100521
Parent terms: is a Abnormal thymus morphology; is a Neoplasm by anatomical site
Child terms with annotated genes: Thymoma (3)
